PD226343
Homo sapiens, Probes & Drugs

Targets (5):
- KRAS (KRas proto-oncogene, GTPase): biochemical pActivity 5.24
- PRNP (prion protein (Kanno blood group)): cellular pActivity 5.53
- PTPN11 (protein tyrosine phosphatase non-receptor type 11): biochemical pActivity 5.15
- RXFP1 (relaxin family peptide receptor 1): biochemical pActivity 4.8
- TGR: biochemical pActivity 4.2
